ZNF576 (zinc finger protein 576)
Homo sapiens, ChEA3 tissue library, fibroblast

Content: genes co-expressed with the factor in samples of this tissue

Co-expressed genes (300):
TMEM258, RABEPK, MRPL22, SMDT1, PSMD9, TRAPPC5, ORMDL2, COPS6, UQCC2, MRPS11, SNRNP35, POLR2F, SMIM26, MED31, ATP5MG, NDUFA2, NDUFA3, RPS27L, ATOX1, CHCHD1, TMEM11, CNPY2, C14orf119, PET100, ELOB,
NDUFA9, RBX1, KIR3DX1, RP11-345J4.5, MIEN1, PSMB6, NDUFB2, SLIRP, UQCRQ, NOL12, LRTOMT, NDUFAF3, SELENOH, NME1, PSMG4, NBDY, ISCA2, MRPL51, TMEM223, ERVK3-1, MRPL52, SS18L2, ATP6V0E1, UTP11, TRAPPC4,
CKLF, PTRH1, SNU13, PSMC2, OTUB1, IAH1, COMMD9, AC027612.6, DRC8, TIMM22, RPF2, COA3, EMG1, NDUFA1, COMMD1, DOC2A, COX14, PARK7, TXNDC17, COX16, NDUFS6, CWC15, NUDT5, ROMO1, EMC3,
BID, GRPEL1, TM2D3, COMMD5, PTRHD1, MEA1, UQCC5, TRAPPC2L, C15orf61, SYT5, TRIM7, COA8, NDUFC2, BOLA3, TIMM13, LRRC75A, CCL22, EEF1E1, DEGS2, MRPL11, COQ6, APRT, UQCR11, CMC2, SPATA33,
CHURC1-FNTB, SMIM7, SNRPD1, TMBIM4, NDUFB3, MTRFR, NDUFA6, MGST3, BNIPL, TIMM8B, DLEC1, FAHD2A, CYP17A1, GEMIN7, SKP1, EPHA10, TBX6, SPCS2, HSBP1, PRICKLE4, SEM1, EMC4, CISD1, ACOT13, MRPL13,
SNRPG, BRK1, IFT22, MRPS12, ETFA, ATP5MJ, SRP14, MED10, ARPC5L, WDR83, FDX2, HDDC3, TMA16, PTCD1, WNT9B, PTS, WDR83OS, C1orf56, TMEM138, SCN3B, MRPS7, PSPN, ENY2, ARPC2, TMEM184A,
OST4, EXOSC1, HIKESHI, PSMA6, CABP7, RPL36, LAMTOR2, POP4, NTMT1, HSCB, NEDD8, GTF2H5, ELOC, CD63, ZNG1A, VPS29, NDUFC1, RBIS, MICOS13, AC141586.5, PIGP, AC156455.2, ATP5MC3, SNRPF, POP5,
VWA5B1, NSL1, RPS19, SLC7A13, RP11-486A14.1, STMP1, NDUFA13, THOC7, PSMA7, RNASEH2C, CHMP4A, IL10, MRPL33, USE1, LYRM4, PSMB2, PSMB3, NQO2, CYP1A2, NUDCD2, SPCS1, P2RX5-TAX1BP3, RWDD1, NUTF2, APOBEC3C,
PSMB5, NDUFB4, ATP5PB, CYP20A1, SERTAD1, ZNF385C, FAHD1, NDUFV2, NR1I3, SDF2, BCAS4, TCF23, CMC1, SMAGP, SFT2D1, C2orf81, PDRG1, TRMT112, MED8, ZNG1B, MRPS24, PINLYP, TIMM10, SAP18, CCDC88B,
COX7A2, UBE2F, SVIP, SEC14L4, METTL6, ARL3, ZDHHC4, COMMD3, ZCRB1, EIF2B2, SH3BGRL3, MRPL36, TMEM208, SAR1A, MICOS10, IKZF3, NDUFAF2, SPINK9, KGD4, RPP38, ATG12, RPLP1, TOMM5, COMMD6, AIRE,
MRPS16, NDUFV2P1, HYPK, ABHD11, TECRP1, NPC2, A1BG, TSLIG1, CNIH4, GPR12, RAB8A, SLC13A5, SMIM29, MTCH2, TMEM14A, SVBP, TRUB2, RP11-468E2.4, IFT25, HOPX, NOP10, TMEM126A, FAM204A, NSRP1, DYRK4,
COX17, HINT1, HPF1, MRPS18C, ZNRD2, PSME1, NFU1, CUTA, MAB21L3, BLOC1S1, RP11-113D6.10, CH17-472G23.2, ARMCX7P, RANGRF, UBE2L3, CAPS, NDUFB8, GTF2A2, PRMT8, ATP5MC1, LETM2, CCDC25, CFAP97D1, MRPL2, KCNH6
